Gene set: mRNA processing
Species: Homo sapiens
Database: Harmonizome dataset GO Biological Process Annotations 2023
Description: Any process involved in the conversion of a primary mRNA transcript into one or more mature mRNA(s) prior to translation into polypeptide. (Gene Ontology, GO_0006397)
Link: http://amigo.geneontology.org/amigo/term/GO_0006397
Set type: biological process
Association: gene-biological process associations from curated gene annotations
Measurement: association by literature curation

Genes (215):
AKAP8L, ALKBH5, ALYREF, AQR, BCAS2, BUD13, BUD31, C9orf78, CACTIN, CASC3, CDC40, CDC5L, CELF1, CENATAC, CMTR1, CMTR2, CPSF3, CPSF6, CPSF7, CRNKL1, CTNNBL1, CWC15, CWC22, CWC25, CWC27,
CWF19L1, CWF19L2, DBR1, DDX23, DDX39A, DDX39B, DDX41, DDX46, DDX5, DHX15, DHX16, DHX35, DHX38, DHX8, EFTUD2, EIF4A3, ERN1, ESS2, FASTKD4, FBXO11, FRA10AC1, FRG1, GCFC2, GEMIN2, GEMIN5,
GEMIN6, GEMIN7, GPATCH1, GPKOW, H2AB1, H2AB3, HEXIM1, HNRNPA0, HNRNPA1, HNRNPA2B1, HNRNPA3, HNRNPC, HNRNPF, HNRNPH1, HNRNPH3, HNRNPK, HNRNPM, HNRNPR, HNRNPU, HSPA8, HTATSF1, IK, ISY1, KIN, LSM2,
LSM3, LSM4, LSM5, LSM6, LSM7, LSM8, MAGOH, MAGOHB, MBLAC1, METTL14, METTL3, MFAP1, MTREX, NCBP1, NCBP2, NCBP2L, NOVA1, NOVA2, NR5A1, NUDT21, PABPC1, PAPOLA, PHF5A, PIN1, PLRG1,
PNN, PPARGC1A, PPIE, PPIH, PPIL1, PPIL3, PPWD1, PRKACA, PRP4K, PRPF18, PRPF19, PRPF3, PRPF31, PRPF38A, PRPF4, PRPF40A, PRPF40B, PRPF6, PRPF8, RALY, RAMAC, RBM10, RBM14, RBM19, RBM22,
RBM4, RBM41, RBM42, RBM4B, RBM5, RBM6, RBM8A, RBMX, RBMX2, RBMXL2, RBMXL3, RNF113A, RNGTT, RNMT, RNPC3, RNPS1, RPRD1A, RPRD1B, RPRD2, RSRC1, SART1, SART3, SCAF11, SF3A1, SF3A2,
SF3A3, SF3B1, SF3B2, SF3B3, SF3B4, SF3B5, SF3B6, SFPQ, SLU7, SMU1, SNIP1, SNRNP200, SNRNP27, SNRNP35, SNRNP40, SNRNP70, SNRPA, SNRPA1, SNRPB, SNRPB2, SNRPD1, SNRPD2, SNRPD3, SNRPE, SNRPF,
SNRPG, SNRPGP15, SNRPN, SNU13, SNW1, SON, SRRM1, SRRM2, SRRM4, SRSF1, SRSF10, SRSF12, SRSF2, SRSF3, SRSF4, SRSF5, SRSF6, SRSF7, SRSF8, SRSF9, SYF2, SYNCRIP, TCERG1, TFIP11, TRA2A,
TRA2B, TXNL4A, U2AF1, U2AF1L4, U2AF2, USP39, USP49, WBP4, WDR83, XAB2, YTHDC1, ZCCHC8, ZMAT2, ZRSR2, ZRSR2P1
